Gene list: microtubule
Species: Homo sapiens
Database: Harmonizome dataset COMPARTMENTS Experimental Protein Localization Evidence Scores
Description: Any of the long, generally straight, hollow tubes of internal diameter 12-15 nm and external diameter 24 nm found in a wide variety of eukaryotic cells; each consists (usually) of 13 protofilaments of polymeric tubulin, staggered in such a manner that the tubulin monomers are arranged in a helical pattern on the microtubular surface, and with the alpha/beta axes of the tubulin subunits parallel to the long axis of the tubule; exist in equilibrium with pool of tubulin monomers and can be rapidly assembled or disassembled in response to physiological stimuli; concerned with force generation, e.g. in the spindle. (Gene Ontology, GO_0005874)
Set type: cellular component
Association: protein-cellular component associations by integrating evidence from experimental studies
Measurement: association by data aggregation

Genes (210):
DTNBP1, IFT20, KARS1, ZNF592, NUDT6, MAP4, EFNB1, CCDC57, CCDC40, HAS3, TSPAN33, TIPARP, SYNJ2, EPS15L1, COL11A1, NME8, ZDHHC18, KIAA1671, FTH1, TEKT2, KIFAP3, RHBDD3, SLC24A1, SUGCT, MED24,
SEPTIN12, SRPX2, ZNF347, SPIB, CDC42EP4, SKA1, SMU1, NAP1L1, DCXR, RPL22L1, ADAMTS20, NUTF2, SHMT2, NCAPH, PSMD12, KIF2B, ACVR1C, TMT1B, NUAK1, PRMT9, DHX57, ANKRD24, TMEM25, N4BP1, TMTC3,
IRAK4, MAP7D1, ANKRD10, KNSTRN, TACC1, CA11, SHCBP1, TTLL9, STC1, ENSA, NUDCD2, OFD1, LDLRAP1, DRAM2, AKT1, PACS1, MCM2, ARHGAP39, SLC16A3, SUSD1, CDC42, ZNF44, DENND5B, LARP6, SPTAN1,
CRYBG1, DLK1, TMEM115, DPY19L3, C21orf91, ID3, CGREF1, PRKCI, TOR1AIP1, TAF1A, BUD31, SEPTIN10, DUSP6, ATRIP, F11R, DECR2, MTMR4, ASRGL1, XKR4, SCYL3, MAP7, VPS45, TIMM17B, GIGYF1, CLNS1A,
NDRG1, CCDC117, RELL1, SEPTIN7, FEZ1, ATP6AP1, CDC7, POLR2C, HOXC8, IDO1, BBLN, AGA, RHOBTB1, EIF4A2, IFT22, MEGF6, PSMA3, SRA1, DIAPH3, ENTPD1, WWC2, PHF8, TMEM138, MAPK1, MAPK3,
ZNF81, ZSCAN12, DGCR8, OTUD7B, TMEM186, ACVR2B, MPZL1, ESAM, NEK8, TTBK2, GTF2F2, SRRM3, TCTN3, DST, MRPL18, KLK10, PLCD1, IGBP1, IFT43, TSPAN12, GLIPR2, ZNF415, CDC42EP2, DYNC1I2, PSMB7,
SLC38A6, CISH, FRYL, WAPL, IGF2, TRAPPC8, ARL6, FAM91A1, TNFRSF12A, TNKS2, B4GALNT4, FANCL, CHMP5, RAPGEFL1, SPAG1, RBM39, MRRF, CENPE, EXOC1, EMC3, IQCB1, IGFN1, GIT2, ARHGEF28, CFAP54,
ZC4H2, TMEM200C, CDK16, CEP57, DGLUCY, DNAJA1, RETREG2, GYS1, MAP2K5, ZNF263, HPF1, ZNF397, PRC1, SYTL5, SQLE, KIF26B, NAE1, ERP29, TBCA, C1RL, ZNF654, PPDPF, MFN1, AHSA2P, KIF18A,
HMMR, BPTF, SCLT1, PGM3, PMS2, ADAM23, INPP5B, POLR1F, RNF141, PCIF1
